Relations of Homo sapiens ACAD11 in MSigDB transcription factor motif sets, through Pathway Commons

ACAD11 has its expression controlled by ELK1; ETS1; GABPB1; HAND1.